Disease: congenital muscular dystrophy-dystroglycanopathy type A12
Species: Xenopus tropicalis
Database: Alliance of Genome Resources disease annotations
Description: A congenital muscular dystrophy-dystroglycanopathy type A that has material basis in homozygous or compound heterozygous mutation in POMK on 8p11.21.
Identifier: DOID:0111235
Synonyms: congenital muscular dystrophy-dystroglycanopathy with brain and eye anomalies type A12; MDDGA12; muscular dystrophy-dystroglycanopathy (congenital with brain and eye anomalies), type A, 12; Walker-Warburg syndrome or muscle-eye-brain disease, POMK-related
Parent terms: is a congenital muscular dystrophy-dystroglycanopathy type A
Evidence codes: IEA electronic annotation

Associated genes (1):
- pomk (protein-O-mannose kinase): implicated via orthology, IEA based on POMK (Hsa)
